Organism: Homo sapiens
Source: Enrichr library DisGeNET
Set type: genes associated with a disease
Resource: https://www.disgenet.org

Genes (63):
- FKTN (fukutin)
- TMEM43 (transmembrane protein 43)
- CAV3 (caveolin 3)
- RXYLT1 (ribitol xylosyltransferase 1)
- B3GALNT2 (beta-1,3-N-acetylgalactosaminyltransferase 2)
- TRIP13 (thyroid hormone receptor interactor 13)
- TRIP4 (thyroid hormone receptor interactor 4)
- TRIM32 (tripartite motif containing 32)
- SGCG (sarcoglycan gamma)
- DPM1 (dolichyl-phosphate mannosyltransferase subunit 1, catalytic)
- LARGE1 (LARGE xylosyl- and glucuronyltransferase 1)
- PLEC (plectin)
- HNRNPA2B1 (heterogeneous nuclear ribonucleoprotein A2/B1)
- CRYAB (crystallin alpha B)
- DNAJB6 (DnaJ heat shock protein family (Hsp40) member B6)
- COL6A2 (collagen type VI alpha 2 chain)
- COL4A1 (collagen type IV alpha 1 chain)
- SGCD (sarcoglycan delta)
- POPDC1 (popeye domain cAMP effector 1)
- DES (desmin)
- MYOT (myotilin)
- DYSF (dysferlin)
- POMK (protein O-mannose kinase)
- HNRNPA1 (heterogeneous nuclear ribonucleoprotein A1)
- SIL1 (SIL1 nucleotide exchange factor)
- TTN-AS1 (TTN antisense RNA 1)
- BUB3 (BUB3 mitotic checkpoint protein)
- POMT1 (protein O-mannosyltransferase 1)
- POMGNT2 (protein O-linked mannose N-acetylglucosaminyltransferase 2 (beta 1,4-))
- CRPPA (CDP-L-ribitol pyrophosphorylase A)
- PIEZO2 (piezo type mechanosensitive ion channel component 2)
- NR0B1 (nuclear receptor subfamily 0 group B member 1)
- NEB (nebulin)
- LMNA (lamin A/C)
- SGCB (sarcoglycan beta)
- CAVIN1 (caveolae associated protein 1)
- BUB1B (BUB1 mitotic checkpoint serine/threonine kinase B)
- SELENON (selenoprotein N)
- POMT2 (protein O-mannosyltransferase 2)
- ANO5 (anoctamin 5)
- DPM3 (dolichyl-phosphate mannosyltransferase subunit 3, regulatory)
- GMPPB (GDP-mannose pyrophosphorylase B)
- DAG1 (dystroglycan 1)
- LIMS2 (LIM zinc finger domain containing 2)
- GK (glycerol kinase)
- BAG3 (BAG cochaperone 3)
- CEP57 (centrosomal protein 57)
- SYNE2 (spectrin repeat containing nuclear envelope protein 2)
- B4GAT1 (beta-1,4-glucuronyltransferase 1)
- BUB1 (BUB1 mitotic checkpoint serine/threonine kinase)
- RIF1 (replication timing regulatory factor 1)
- INPP5K (inositol polyphosphate-5-phosphatase K)
- PSAT1 (phosphoserine aminotransferase 1)
- TCAP (titin-cap)
- POMGNT1 (protein O-linked mannose N-acetylglucosaminyltransferase 1 (beta 1,2-))
- FKRP (fukutin related protein)
- DMD (dystrophin)
- LAMA2 (laminin subunit alpha 2)
- PHGDH (phosphoglycerate dehydrogenase)
- SYNE1 (spectrin repeat containing nuclear envelope protein 1)
- RYR1 (ryanodine receptor 1)
- TTN (titin)
- CAPN3 (calpain 3)

Gene set: Muscle biopsy shows dystrophic changes
